Relations of Homo sapiens RHOH in MSigDB transcription factor motif sets, through Pathway Commons

RHOH has its expression controlled by ETS2; NFE2L2; TAL1; TCF3; TCF4.